Term: xeroderma pigmentosum
Species: Homo sapiens
Database: DISEASES (Jensen lab), knowledge channel; confidence from 1 to 5
Description: A syndrome that is characterized by a deficiency in the ability to repair ultraviolet damage that has material basis in autosomal recessive inheritance of DNA repair.
Identifier: DOID:0050427
Synonyms: Kaposi's disease; Kaposi disease
Parent terms: is a autosomal recessive disease; is a pre-malignant neoplasm; is a pigmentation disease; is a syndrome; is a photosensitivity disease; is a Skin Abnormalities; is a Genetic Skin Diseases; is a DNA Repair-Deficiency Disorders

Genes annotated directly (2):
- POLH (DNA polymerase eta): confidence 5, MedlinePlus | confidence 4, UniProtKB-KW
- XPA (XPA, DNA damage recognition and repair factor): confidence 5, MedlinePlus | confidence 4, UniProtKB-KW

Genes annotated directly: confidence 5, MedlinePlus (7):
XPC, ERCC3, ERCC2, ERCC5, ERCC4, ERCC1, DDB2
